# outer kinetochore

Organism: Canis lupus familiaris
Source: Gene Ontology annotations
Aspect: cellular component
Evidence codes: IBA biological aspect of ancestor; IEA electronic annotation

The region of a kinetochore most external to centromeric DNA; this outer region mediates kinetochore-microtubule interactions.

Genes annotated directly (3):
- SKA3 (spindle and kinetochore associated complex subunit 3): part of, IEA; IBA
- SPDL1 (spindle apparatus coiled-coil protein 1): part of, IBA; IEA
- SKA1 (spindle and kinetochore associated complex subunit 1): part of, IBA; IEA

Genes annotated directly: part of, IEA (11):
- A0A8I3RTC5
- BUB1 (BUB1 mitotic checkpoint serine/threonine kinase)
- BUB1B (BUB1 mitotic checkpoint serine/threonine kinase B)
- CENPF (centromere protein F)
- DSN1 (DSN1 component of MIS12 kinetochore complex)
- KNL1 (kinetochore scaffold 1)
- NDC80 (NDC80 kinetochore complex component)
- NUF2 (NUF2 component of NDC80 kinetochore complex)
- PLK1 (polo like kinase 1)
- SKA2 (spindle and kinetochore associated complex subunit 2)
- SPC25 (SPC25 component of NDC80 kinetochore complex)

Further genes annotated to more specific terms (4):
LOC102154136, MIS12, NSL1, SPC24

Identifier: GO:0000940
Synonyms: condensed chromosome outer kinetochore; condensed nuclear chromosome outer kinetochore; outer kinetochore of condensed chromosome; outer kinetochore of condensed nuclear chromosome
Parent terms: is a protein-containing complex; part of kinetochore
Child terms with annotated genes: MIS12/MIND type complex (4); Ndc80 complex (4); SKA complex (1); Knl1/Spc105 complex (1)
